Organism: Homo sapiens
Source: ChEA3 tissue library, breast
Content: genes co-expressed with the factor in samples of this tissue

Co-expressed genes (300):
PPP4R3B ZNF138 BRAF BCL2 ZNF680 ZNF91 ATP7A NLK ZNF92 ZSCAN16 ZNF254 ZNF442 NDUFB4P2 HLA-DPB2 KIAA0513 RP11-474L11.5 IL21R MRPL53P1 DENND2D COX6B1P5 FNDC8 CCDC136 RP11-324J13.3 TRIM51G GTF2F2P2
RPS26P34 AC003045.1 FAR2P3 HMGB1P25 TRIM51DP ZNF92P2 AC007279.2 RPS15AP32 RP11-403N16.5 HLA-DRB7 RP11-119H12.3 UBN2 GEN1 RP11-149F8.3 ZNF84 RPS10P20 CTD-2561J22.2 NXNL2 YBX1P3 TRGC2 HNRNPCL1 BCRP7 TMBIM7P RP11-296P7.4 CTD-2501B8.1
TMEM178B SERPINI2 RBM12B ADH7 UBA5 RP11-296E7.1 RP1-59B16.1 AGGF1P3 IGLVVI-22-1 TTLL13 ATP5MGP2 RP11-288G3.3 ZNF681 LGALS9DP ZNF518A ARID2 PHC3 RPL23AP35 LA16C-431H6.6 ATAD2B WASHC2EP RPS26P47 ARHGAP10 SPATA6 ALMS1
ZNF736 RALGAPA1 GRAMD4P7 RPS4XP9 KBTBD2 SMG1 HERC1 NHLRC3 SPICE1 TRPM7 CCNT2 AC009065.1 CHRNG CTD-3233P19.8 BRAFP1 GAPDHP39 ZNF43 BIRC6 SMG1P6 MON2 RP3-417G15.1 ZBTB37 INO80D ELL SMG1P2
CRAMP1 UBE2V1P1 SPOPL CTC-340A15.1 ZMYM2 RP11-561N12.2 HLA-DPB1 PATJ ST6GAL2 DMXL2 SLC6A16 IFT56 VPS13C LRBA KANSL1 USP34 HNRNPCP8 RAX2 NMRK1 ZNF33A ZNF492 ASH1L RP11-25H11.1 PAF1 IGHV1OR15-3
ZNF746 ZNF209P RPS24P6 MRPL27 NPIPB9 RP11-271C24.3 YBX1P6 MAP3K2 BRWD1 ZNF117 RP11-849F2.10 LRRC8B PRR14L NBPF10 STRBP ZFP62 ARHGEF12 ZNF875 RP11-65N13.6 MGA RP11-10F11.2 RP3-393P12.1 ZNF708 NR2C2 ZNF737
PPEF1 TOGARAM1 RP11-168J18.6 CEP350 OR6K1P MCM9 MYL12AP1 TAOK1 NLRP11 MTCO1P28 SCAF8 RNF10 ISG20L2 HELZ RBAK AC009362.2 CTD-2313J17.3 FAM197Y9 MBTD1 RELCH KLF2P4 EML5 RP11-52B19.10 MED13 RP11-409K15.1
RBMXP4 NOTCH2P1 ZNF24 SP3 HNRNPA3P2 SMG1P3 TRGV5 FASLG MSI2 GAPDHP20 NAPEPLD MYEF2 DMXL1 USP37 YBX1P1 SEC23IP ZNF260 CIPC DICER1 SIGLEC10 ZNF525 YBX1P10 TAF1 CHD6 MYL12BP3
SMG1P4 XRN1 ZNF678 AC092881.1 SP1 VPS13D ZNF253 PEX1 CCDC170 SAMD3 FUBP1 DAOA DGKH RP11-264F23.1 RP11-1023L17.1 ATG16L1 AFTPH SYNE2 NSD1 ZDHHC21 SSX13P PTPN4 SF3B1 RP11-307L3.2 TTF2
ZBTB41 ZMYND11 AP1G1 SPMAP2L RAMACL CREB1 DYRK1A ZNF729 MAP3K1 DDX17 MMS22L CEP192 BTLA ZNF641 RP11-548H18.2 CPSF6 SENP6 HOOK1 NUTM2G VPS13B GPR160 TRPS1 SMG1P1 SCAF11 LGI1
ATR DMTF1 ZNF730 ZFYVE16 ZKSCAN1 MYO5C WDR20 ATG2B BCLAF1 PLEKHF2 RIF1 MDM4 RAB6C C10orf143 ABCA5 LATS1 SETX DDI2 NAA30 PRDM5 RP3-509L4.3 GPATCH2L RPL31P52 ZC3H11A SRP54-AS1
MYB CAND1 EPHA8 DDX6 ZNF700 MATR3 ZNF728 CCSER1 ALG10B TOP2B SRSF3 ELK4 RBMX ZNF507 RSL24D1P1 TAS2R13 ZNF676 CEMIP2 SLC35D4 BRCA1 CXorf38 RPS10P5 ATOSA ZNF148 TDRD5

Transcription factor: ZNF107 (zinc finger protein 107)
